# Mlxipl (MLX interacting protein-like) (part 2 of 2)

Organism: Rattus norvegicus
Source: UniBind robust binding sites
Method: ChIP-seq peaks with a well-placed motif match, within 1000 bases of a transcription start site

Genes with a site, most supported first, continued:
Alx1, Slc6a15, E2f7, Zdhhc17, Nap1l1, Tbc1d15, Lgr5, Yeats4, Slc35e3, Nup107, Cand1, Rassf3, Tbk1, C7h12orf56, ENSRNOG00000035642, Ppm1h, AABR07057353.2, Eef1akmt3, Mettl1, Ddit3, Coxfa4l2, Lrp1, Stat6, Nab2, Mtdh,
Nipal2, Rgs22, Ywhaz, Ncald, Azin1, Atp6v1c1, Slc30a8, Tmem71, Ndrg1, St3gal1, Zfat, Ptp4a3, Arc, Top1mt, Rhpn1, Mroh6, ENSRNOG00000054724, Scrib, Plec, Hsf1, Bop1, Scrt1, Lrrc24, ENSRNOG00000045765, Arhgap39,
Tst, Elfn2, Gcat, Maff, Sun2, Chadl, Rangap1, Polr3h, Shisa8, ENSRNOG00000050522, Parvb, AABR07058578.2, Nup50, Kiaa0930, LOC120093968, Wnt7b, Cdpf1, Ttc38, Gramd4, Ttll8, Mapk8ip2, Shank3, Yaf2, Zcrb1, Pphln1,
Adamts20, Irak4, Nell2, Scaf11, Slc38a2, Rapgef3, Pfkm, Arf3, Ddn, Tuba1c, ENSRNOG00000048932, Nr4a1, ENSRNOG00000057674, ENSRNOG00000010103, Spryd3, Atf7, Atp5mc2, Hoxc13, Hoxc8, Pde1b, Gria4, Fut4, Cep295, Fdx2, Pde4a,
Keap1, Ilf3, Carm1, Plppr2, Matcap2, Bbs9, ENSRNOG00000056108, Dpy19l1, Ncapd3, Vps26b, Zbtb44, Ets1, St3gal4, ENSRNOG00000009993, Siral1, Rpusd4, Hspa8, C2cd2l, Sik3, Usp28, Pts, Sik2, Arhgap20, Poglut3, Cul5,
Ube2q2, Lingo1, ENSRNOG00000060961, Man2c1, Scamp5, LOC148004154, Fam219b, Edc3, Clk3, Sema7a, Ccdc33, Cd276, Adpgk, Hexa, Tle3, ENSRNOG00000053021, ENSRNOG00000053265, Anp32a, Iqch, Aagab, Smad3, Megf11, Hacd3, Parp16, Mtfmt,
Rora, Nedd4, Prtg, Atosa, Myo5a, Mapk6, Lysmd2, Lrrc1, Gclc, Cilk1, Filip1, Senp6, Irak1bp1, Sh3bgrl2, Elovl4, Ube3d, Me1, Snap91, LOC120094507, Nt5e, Slc9a9, ENSRNOG00000032374, Atr, Pxylp1, Spsb4,
ENSRNOG00000054553, Stag1, Ryk, ENSRNOG00000052395, Col6a6, Ppm1m, Dusp7, Gpr62, Rassf1, Ifrd2, ENSRNOG00000049620, Inka1, Gmppb, Impdh2, Ndufaf3, P4htm, Map4, Clasp2, ENSRNOG00000041865, ENSRNOG00000010986, Gpd1l, Gorasp1, Ttc21a, Csrnp1, Eif1b,
LOC120094297, Rpl14, Cck, Abhd5, LOC102552874, Zkscan7, Exosc7, Tbc1d5, Ndufa11, ENSRNOG00000048897, Micos13, Safb2, Safb, Kdm4b, ENSRNOG00000046316, Usp49, Med20, Bysl, Cul9, Ttbk1, Zfp318, Abcc10, Slc35b2, Rcan2, Tnfrsf21,
Ptchd4, Ptp4a1, Khdrbs2, Hs6st1, Uggt1, Cnnm4, ENSRNOG00000023995, Cox5b, Lipt1, Lonrf2, Chst10, ENSRNOG00000055944, Creg2, Tex30, Nab1, Myo1b, Nabp1, Pgap1, Hspd1, Hspe1, Stradb, Trak2, Cdk15, Cyp20a1, Nrp2,
Unc80, Mreg, Igfbp5, Tns1, Rufy4, Ihh, Slc23a3, Cnppd1, Retreg2, Abcb6, Tmem198, Obsl1, ENSRNOG00000037695, Farsb, Cul3, Irs1, Rhbdd1, Slc16a14, Nucleolin, Spp2, Lrrfip1, Hdlbp, Septin2, Farp2, Bok,
AC109427.1, Vapa, Rab31, Arhgap28, Myl12a, Smchd1, Cdk16, Ndufb11, Rbm10, Fundc1, Ddx3x, Usp9x, Ebp, Pim2, Plp2, Fam120c, Kdm5c, Msl3, Gemin8, Txlng, ENSRNOG00000054240, Rai2, Cnksr2, Apoo, Cxhxorf58,
Maged1, Amer1, Eda, AABR07039304.1, ENSRNOG00000051053, ENSRNOG00000021552, Pgk1, Sytl4, Cstf2, Gla, Armcx6, Bex3, Rnf128, ENSRNOG00000005753, Slc25a5, Rab33a, Stk26, G6pd, Tafazzin, ENSRNOG00000059675, Irak1, Hcfc1, Naa10, Zfp275, Fhl1,
Katna1, Ust, Shprh, Fbxo30, Abracl, LOC120100161, Pex7, Bclaf1, Arg1, Enpp1, Ccn2, Tbpl1, Hddc2, Ncoa7, Trmt11, Mtcl3, ENSRNOG00000012775, Sdha, Nkd2, Clptm1l, Akap12, Dcph1, Rgs17, Zdhhc14, Rsph3,
Cep43, ENSRNOG00000051938, ENSRNOG00000060438, ENSRNOG00000015597, Dll1, ENSRNOG00000048190, Zfp773-ps1, Zfp667, Ppp6r1, Leng8, Meis3, Mifl2, Irf2bp1, Dmpk, Polr1g, Zfp61, Megf8, ENSRNOG00000057198, Cyp2s1, Coq8b, Eid2b, Hnrnpl, Actn4, ENSRNOG00000056353, Haus5,
2200002J24Rikl, Usf2, Gpi, Pepd, Pop4, Fuz, Ftl1, ENSRNOG00000057558, Ppp1r15a, Syngr4, Tmem143, Nomo1, Abcc8, Tph1, Tsg101, Tmem86a, Mrgprb2, Gas2, Svip, Peg12, Tm2d3, ENSRNOG00000061645, Pcsk6, Igf1r, ENSRNOG00000053689,
Klhl25, Aen, ENSRNOG00000035580, Ticrr, Arpin, ENSRNOG00000056324, Sema4b, Prc1, Unc45a, Man2a2, Btbd1, Tmem126b, Rab30, Kctd14, Clns1a, Capn5, Wnt11, Pgm2l1, ENSRNOG00000025385, Arhgef17, Clpb, Inppl1, Rhog, Stim1, ENSRNOG00000059313,
Tub, Dennd2b, Akip1, Swap70, Mical2, Cyp2r1, Plekha7, ENSRNOG00000051825, Syt17, Pdzd9, Igsf6, Ubfd1, Ears2, Cacng3, Zkscan2, Sgf29, Ypel3, Ino80e, Hirip3, Prr14, Inpp5f, C1h10orf88, Pstk, Lhpp, Bnip3,
Dpysl4, Zfp511, Hras, Lmntd2, Rassf7, Mir3574, Ifitm10, Ctsd, Igf2, Lto1, Rad9a, Ankrd13d, Pacs1, Sart1, Znrd2, Pola2, Tm7sf2, Ehd1, Nrxn2, Mark2, Tmem179b, Rom1, B3gat3, Syt7, Lrrc10b,
Prpf19, Ms4a10, Gnaq, Carnmt1, Abhd17b, Klf9, Pabir1, Rcl1, Minpp1, Lipn, Ide, Slc35g1, Tm9sf3, Pik3ap1, Frat2, Pgam1, Zdhhc16, Exosc1, Slc25a28, Npm3, Nolc1, Calhm1, Xpnpep1, Gpam, ENSRNOG00000016926,
Fhip2a, Eno4, Rab11fip2, ENSRNOG00000003151, ENSRNOG00000045696, Bmerb1, Snn, Hapstr1, Pmm2, Tmem186, Abat, Mettl22, Slx4, Flywch1, Elob, Amdhd2, Eci1, Pgp, Rab26, Npw, Tbl3, Sstr5, Lmf1, ENSRNOG00000054877, Stub1,
Rhbdl1, Wdr90, Mettl26, ENSRNOG00000053760, Neurl1b, Stk10, Fbxw11, Ranbp17, Wwc1, Gabrg2, Mir7239, Trim7, Hnrnph1, Zfp879, Xtbd1, Tcf7, ENSRNOG00000048174, Pdlim4, Acsl6, Tnip1, Igtp, Hist3h2ba, Wnt9a, Or2aa1, Nt5m,
Flii, Slc5a10, Ulk2, Hs3st3b1, Shisa6, Ndel1, Pfas, Borcs6, ENSRNOG00000037672, Naa38, ENSRNOG00000045742, Dnah2, Efnb3, Atp1b2, Fxr2, Eif4a1, Senp3, Tnfsf12, Polr2a, Plscr3, Tmem95, Eif5a, ENSRNOG00000058245, Slc16a11, Arrb2,
Pfn1, Kif1c, Dhx33, Atp2a3, Mettl16, Ankrd13b, Coro6, Prpf8, Doc2b, Phf12, Rpl23a, Snord42b, Bltp2, Unc119, ENSRNOG00000022657, Nf1, Utp6, Rhot1, Tmem98, Mrm1, Ppm1e, ENSRNOG00000059657, ENSRNOG00000060466, Septin4, Supt4h1,
Srsf1, Nme2, Spop, Cdk5rap3, Mrpl45, Arhgap23, Erbb2, Rara, Krtap2-1, ENSRNOG00000012993, LOC680428, P3h4, Fkbp10, Acly, Stat5b, Coasy, Retreg3, Tubg1, Plekhh3, Wnk4, Becn1, ENSRNOG00000051344, G6pc1, Mpp3, Lsm12,
G6pc3, Wnt9b, Nsf, Dcaf7, Map3k3, Ccdc47, Ddx42, Polg2, Cep95, Ddx5, Rgs9, Sstr2, Cdc42ep4, Jpt1, Grb2, Unc13d, Wbp2, Mrpl38, Acox1, Cygb, ENSRNOG00000054872, Mfsd11, Srsf2, Usp36, ENSRNOG00000003148,
C1qtnf1, Rnf213, ENSRNOG00000061432, Arhgdia, Pcyt2, Pycr1, Notum, ENSRNOG00000047041, ENSRNOG00000048172, Gps1, Rfng, Fasn, Csnk1d, Sectm1b, Rab40b, Cadm2, Nrip1, C11h21orf91, Cct8, Scaf4, Eva1c, Donson, Rcan1, Hlcs, Psmg1,
ENSRNOG00000061472, Ripk4, C2cd2, Plcxd2, Boc, ENSRNOG00000047784, Fam162a, Mix23, Umps, Heg1, Slc12a8, Lrch3, Pcyt1a, Wdr53, ENSRNOG00000061515, Opa1, Mb21d2, Ccdc50, P3h2, Fetub, Dnajb11, Tbccd1, Map6d1, Hira, Mrpl40,
Gnb1l, Zdhhc8, Dgcr6, Smpd4, Ydjc, Mapk1, ENSRNOG00000055204, Mcoln1, Prr36, Mtus2, Gtf3a, Bri3, Ints15, Ttyh3, Eif3b, Chlsn, Adap1, Slc12a9, ENSRNOG00000001426, Ywhag, Rhbdd2, Baz1b, Mlxipl, Eif4h, Rcc1l,
ENSRNOG00000058750, Glt1d1, Slc15a4, Scarb1, ENSRNOG00000060862, Rilpl1, Rilpl2, Sbno1, ENSRNOG00000058740, Mtrfr, Hcar2, Anapc5, Ift81, Atp2a2, Pptc7, Mapkapk5, Naa25, Ptpn11, Rasal1, Ddx54, Rita1, Pebp1, Gcn1, Sirt4, Msi1,
Cox6a1, Dynll1, Unc119b, Git2, Alkbh2, ENSRNOG00000057781, Asphd2, ENSRNOG00000056163, Pus1, C13h2orf76, Dbi, Ddx18, Ubxn4, Cxcr4, Srgap2, Elk4, Slc60a1, Klhdc8a, Golt1a, Ppfia4, Rabif, Ppp1r12b, Rnpep, Lad1, Igfn1,
Ddx59, Dennd1b, Kcnt2, B3galt2, Rgs2, Ivns1abp, Rnf2, Apobec4, ENSRNOG00000061961, Cop1, ENSRNOG00000051100, Mettl13, Scyl3, Creg1, Aldh9a1, Rxrg, ENSRNOG00000059725, Igsf9, ENSRNOG00000004553, Ahctf1, ENSRNOG00000053197, Nvl, Hlx, Mtarc1, Prox1,
Flvcr1, Batf3, Ppp2r5a, Slc30a1, AABR07022168.1, Idua, Tmem175, Gak, Dipk1a, ENSRNOG00000047302, Nudt9, Aff1, Ptpn13, Gpat3, Hnrnpd, ENSRNOG00000051460, Septin11, ENSRNOG00000053840, Cxcl10, Naaa, Rchy1, Thap6, Cxcl2, Adamts3, Grsf1,
Rufy3, Nipal1, Atp10d, Commd8, Gabra4, Slc25a52, Stim2, Smim20, Ccdc149, Pacrgl, Evc, ENSRNOG00000055319, ENSRNOG00000061022, Slc75a1, Fam193a, Mxd4, Ctbp1, Rnf185, Tug1, Sec14l2, Nf2, Nefh, Gck, Ppia, Tbrg4,
Hus1, Ddc, Pno1, Dnaaf10, Rab1a, Prorsd1, Dusp29, Ap3m1, Adk, Pofut4, Oxsm, Flnb, Parp2, Rpph1, Osgep, Apex1, Mettl17, Haus4, Acin1, C15h14orf119, Bcl2l2, Pspc1, ENSRNOG00000010732, ENSRNOG00000046822, Nup58,
Ptk2b, Trim35, ENSRNOG00000046753, Nefm, Msra, Scara5, ENSRNOG00000062189, Polr3d, Mir320a, Reep4, Dmtn, Lrch1, Cog3, LOC120097256, Sugt1, ENSRNOG00000029808, Pcdh20, ENSRNOG00000024294, ENSRNOG00000050367, Spry2, Gpc6, Ipo5, Sh3bp5, Gdf10, ENSRNOG00000059262,
Sin3b, Med26, Cherp, Eps15l1, Ocel1, Mast3, Pik3r2, Ell, ENSRNOG00000058038, ENSRNOG00000019974, ENSRNOG00000020142, ENSRNOG00000062030, Homer3, Sugp2, Armc6, Ncan, Mau2, Sugp1, Cilp2, Pbx4, LOC108348302, ENSRNOG00000059091, Msmo1, Wwc2, AABR07025743.1,
Helt, Mtnr1a, Fat1, ENSRNOG00000059962, Gtf2e2, Tti2, Rab11fip1, Kat6a, ENSRNOG00000061179, Upf3a, ENSRNOG00000013618, ENSRNOG00000061488, Cars2, Rab20, Hnrnpk, Ddx41, Dok3, Dbn1, Rgs14, Rab24, Prelid1, ENSRNOG00000033993, Arl10, Sptlc1, Gadd45g,
Secisbp2, Bicd2, Dek, Pak1ip1, Cd83, Txndc5, Psmg4, Tubb2a, Dcdc2a, Kiaa0319, Carmil1, ENSRNOG00000048215, ENSRNOG00000021198, ENSRNOG00000056989, Bambi, ENSRNOG00000041870, Wac, Actn2, Gdi2, Pfkfb3, Kin, Sec61a2, Nudt5, Cdc123, ENSRNOG00000038025,
C1ql3, ENSRNOG00000018714, Nebl, C17h10orf67, Otud1, Prtfdc1, ENSRNOG00000059656, F8, Rbbp8, ENSRNOG00000041730, Ttc39c, Kctd1, Nol4, Mocos, Sap130, Slc25a46, ENSRNOG00000046190, Fam13b, Psd2, Hbegf, Spry4, Cep120, Adrb2, ENSRNOG00000054796, Fech,
Rnmt, ENSRNOG00000016740, Stard6, C18h18orf54, Mbd1, Cfap53, Dym, Smad7, Pstpip2, ENSRNOG00000052004, Naa12, Galr1, Ptgr3, Timm21, Usb1, ENSRNOG00000013460, Polr2c, Coq9, Ciapin1, Nup93, Hmox1, Mcm5, Rasd2, Irx5, Prkaca,
ENSRNOG00000057477, Misp3, Mir1199, Trmt1, Rad23a, Hook2, ENSRNOG00000057212, Gab1, Ctcf, Prmt7, Slc7a6os, Smpd3, Cog8, Nip7, Vac14, Cmtr2, Aars1, Nudt7, Mbtps1, Klhl36, Zcchc14, ENSRNOG00000056656, ENSRNOG00000046599, Rnf166, Ctu2,
Rpl13, Snord68, Dbndd1, Drc4, Abcb10, Fam89a, Exoc8, Sprtn, Pard3, Gpr150, Slf1, Kiaa0825, Arb2a, Mtx3, Zbed3, Aggf1, ENSRNOG00000060525, Fcho2, Rad17, Taf9, ENSRNOG00000051258, Cdk7, Slc30a5, Srek1, Dimt1,
ENSRNOG00000011105, Pelo, Nnt, Rxfp3, Npr3, Sub1, Zfp622, Marchf11, ENSRNOG00000056336, Otulin, Dap, Marchf6, Sema5a, Zbtb10, Cyp7b1, Nceh1, Tnik, Skil, Phc3, ENSRNOG00000051777, Acad9, Qrfpr, Bbs7, Fat4, Mfsd8,
Abhd18, Naa15, ENSRNOG00000051881, Lhfpl6, Ccna1, ENSRNOG00000061744, Gmps, ENSRNOG00000060521, Gfm1, ENSRNOG00000053028, Sfrp2, Fbxw7, ENSRNOG00000062224, Fhip1a, Ntrk1, Hdgf, Cct3, Tsacc, Smg5, Ssr2, Ltap1, Ubap2l, Crtc2, Ints3, Snapin,
LOC103695131, Them4, C2cd4d, Mrpl9, Riiad1, Cgn, Prpf3, Anp32e, Pias3, Atp1a1, Ptpn22, Wnt2b, Kcna3, Ahcyl1, Gstm7, Atxn7l2, Psrc1, Gpsm2, Vav3, Dbt, Plppr4, Ptbp2, Cnn3, Ap1ar, Papss1,
Gstcd, Ppa2, Ube2d3, Ppp3ca, Trmt10a, Tspan5, Sh3glb1, Znhit6, Ddah1, Prkacb, Abcf1, Mrps18b, Ppp1r10, Atat1, ENSRNOG00000000812, Ppp1r18, Ring1, Mir219a1, Hsd17b8, Tap1, Psmb9, Psmb8, Atf6b, Tnxb, Ehmt2,
Neu1, ENSRNOG00000050183, ENSRNOG00000061639, Abhd16a, Ly6g5c, Cuta, Zbtb9, Cdkn1a, Rps10, Bltp3a, Cmtr1, Wdr4, Sik1, Trpm2, ENSRNOG00000058151, Adarb1, Pofut2, Pcbp3, Cisd1, Zfp365, Egr2, ENSRNOG00000048831, Septin10, P4ha1, Vsir,
Unc5b, Pcbd1, Stox1, Nus1, Hsf2, Marcks, Fyn, Rev3l, Sec63, ENSRNOG00000056187, Rpl37a-ps5, ENSRNOG00000036439, Prep, Grik2, Ascc3, Arrdc1, Cysrt1, Grin1, Abca2, Fbxw5, Lcn12, Camsap1, Tmem250, Dnlz, Card9,
Stkld1, Surf4, Cacfd1, Adamtsl2, Barhl1, Zdhhc12, Ier5l, Aif1l, Tor1b, Tor1a, Pomt1, Bbln, Eeig1, Gapvd1, Rab14, Stom, Ndufa8, Morn5, LOC147995434, Wdr38, Scai, Lrp1b, Lypd6b, Acvr1c, Ccdc148,
Wdsub1, Cobll1, Stk39, ENSRNOG00000058327, Phospho2, Cfap210, Gad1, ENSRNOG00000055853, ENSRNOG00000057402, Ola1, Atp5mc3, Mtx2, Agps, Zc3h15, Selenoh, ENSRNOG00000045557, Rtn4rl2, Cnot12, Mtch2, Chrm4, ENSRNOG00000054126, LOC120102016, Nat10, Bdnf, Lgr4,
Lpcat4, Gjd2, Dph6, Bmf, Pak6, Knstrn, Chac1, Tubgcp4, Pdia3, Catsper2, Dut, Atp8b4, Gabpb1, Usp8, Nphp1, LOC120102056, Ttl, Polr1b, Nop56, Snord110, Idh3b, ENSRNOG00000047866, Mrps26, Ddrgk1, Cenpb,
Pcna, Lrrn4, Tmx4, Esf1, Ndufaf5, Kif16b, Dstn, Rrbp1, Ovol2, Dtd1, Naa20, Xrn2, Cstdc1, ENSRNOG00000051783, Rspo4, Dusp15, ENSRNOG00000053808, Bpifa5, Raly, Eif6, Ttpal, Sys1, ENSRNOG00000061067, Ncoa5, Arfgef2,
B4galt5, Ube2v1, Pfdn4, Lama5, Insig1, Rnf32, ENSRNOG00000057275, Xrcc2, Agap3, Klhl7, ENSRNOG00000044267, ENSRNOG00000040214, Dnajc2, Tmem243, Steap2, Cyp51, Ankib1, Krit1, Asns, St7, Ptprz1, Grm8, Gcc1, Snd1, Tspan33,
Kiaa1549, Tbxas1, Ephb6, ENSRNOG00000051565, Ezh2, Zfp956, Krabd3, Atp6v0e2, Lrrc61, Zfp775, Creb5, Prr15, Mturn, Ppp1r17, LOC120102688, Vopp1, Qrfprl, Mad2l1, LOC120102777, Eva1a, Aup1, Htra2, Mthfd2, Stambp, Nagk,
Emx1, Pcbp1, ENSRNOG00000059100, Antxr1, Isy1, Rpn1, Vom1r104, Zxdc, Xpc, Lsm3, Slc25a26, Suclg2, Gxylt2, Ogg1, Creld1, Brk1, Tatdn2, Tamm41, Csgalnact2, Dcp1b, Fbxl14-ps1, ENSRNOG00000054613, Kdm5a, Cecr2, ENSRNOG00000048422,
ENSRNOG00000035577, Mir3575, Gpr162, Nop2, Ano2, Itfg2, ENSRNOG00000007115, Gpr19, Ddx47, Fam234b, AABR07062350.1, Mrps35, Tmtc1, Ipo8, Vcpip1, Lyn, Penk, Fam110b, Clvs1, ENSRNOG00000007810, ENSRNOG00000024953, Pdp1, Ggh, Fbxl4, ENSRNOG00000051383,
Mob3b, Dnaja1, Mir207, Dcaf12, ENSRNOG00000059653, Dnajb5, Ccdc107, LOC148005763, Melk, Trmo, Galnt12, Tmeff1, Zfp189, ENSRNOG00000053615, Abca1, Ecpas, Ptgr1, Slc31a2, 2310002L09Rikl, Rasef, Kdm4c, Cer1, Ttc39b, Mtap, Elavl2,
Tek, ENSRNOG00000008914, Coa7, ENSRNOG00000050339, Pdzk1ip1, ENSRNOG00000055373, Ipp, Toe1, Mutyh, Hpdl, Zswim5, St3gal3, Kcnq4, Trit1, Ppie, Utp11, ENSRNOG00000036473, ENSRNOG00000025716, Adprs, Sync, Dcdc2b, Tmem234, Iqcc, Ptpru, Taf12,
Trnau1ap, Dnajc8, Mir3583, Ppp1r8, Wdtc1, Zdhhc18, Dhdds, Sh3bgrl3, Maco1, Mir6333, Lypla2, Pithd1, Hnrnpr, Cdc42, Alpl, Ece1, Hp1bp3, Sh2d5, ENSRNOG00000042696, Tas1r2, Crocc, Cplane2, Dnajc16, Casp9, Fhad1,
Tmem51, 2510039O18Rikl, Ubiad1, U1, Exosc10, Srm, H6pd, Camta1, Dnajc11, Espn, Rpl22, Dffb, Pank4, Gabrd, ENSRNOG00000042211, Dvl1, Noc2l, Fez2, Gpatch11, Heatr5b, Ttc39d, Srsf7, Gemin6, Sos1, Map4k3,
Six3, ENSRNOG00000045715, Kcnk12, Ppp1r21, Mtm1, Spast, Galnt14, Mpv17, ENSRNOG00000006326, Slc5a6, Kif3c, Dnajc27, Rdh14, Hpcal1, Asap2, Ywhaq, Taf1b, Rnf144a, Myt1l, Sntg2, Cbll1, Bcap29, G2e3, Hectd1, ENSRNOG00000061201,
2700097O09Rikl, Srp54a, ENSRNOG00000046391, Klhl28, Togaram1, Fkbp3, Fancm, Dnaaf2, Tmx1, Dact1, L3hypdh, Six4, Prkch, Akap5, Zbtb1, Pigh, Dcaf5, Susd6, Vash1, Cipc, Gtf2a1, Flrt2, Kcnk10, Psmc1, Atxn3,
Cpsf2, Lyset, Moap1, Serpina6, Papola, Wars1, Begain, Wdr20, Ankrd9, ENSRNOG00000056013, Siva1, Zbtb42, ENSRNOG00000057370, Btbd6, Tex22, Tmem121, Naca, Gls2, Tle2, Thop1, Sgta, Timm13, Mknk2, LOC120093905, Mex3d,
Pwwp3a, Gpx4, Arid3a, Med16, Cfd, Tmem259, ENSRNOG00000061260, Palm, Bsg, 2610008E11Rikl, Adamts10, Hnrnpm, ENSRNOG00000051635, Cry1, Nuak1, Ric8b, Washc4, Ascl1, Washc3, Gnptab, Arl1, Rps12l4, Apaf1, Ikbip, Tmpo,
Ndufa13-ps1, Rlig1, Atp2b1, Ccdc59, Mettl25, Wif1, Avpr1a, Myo1a, Mterf3, Ptdss1, Matn2, ENSRNOG00000011369, Rnf19a, Pabpc1, ENSRNOG00000059775, Klf10, Angpt1, Deptor, Klhl38, Mtss1, ENSRNOG00000056796, Lratd2, ENSRNOG00000055178, ENSRNOG00000046527, Dennd3,
ENSRNOG00000058353, Ly6e, Mafa, Hgh1, Zfp251, Rbfox2, Sstr3, Cyth4, Mfng, Card10, Sh3bp1, Pdxp, C7h22orf23, Polr2f, Josd1, Nptxr, Cbx7, Rpl3, Syngr1, Mief1, Cacna1i, Grap2, Sack1f, Sgsm3, Rbx1,
Ndufa6, Pnpla3, Upk3a, Fbln1, Atxn10, Cerk, Tafa5, ENSRNOG00000053803, Panx2, Selenoo, Hdac10, Slc38a1, ENSRNOG00000056773, Tmem106c, Tmbim6, Aqp5, Gpd1, Cers5, Dip2b, Tmt1a, Galnt6, ENSRNOG00000051446, Rarg, Panx1, S1pr2,
Icam5, ENSRNOG00000041899, Qtrt1, Ecsit, Eepd1, Adamts8, Nfrkb, Stt3a, Fez1, Ccdc15, Scn3b, Tbcel, Oaf, Nectin1, ENSRNOG00000060536, Slc37a4, Tmem25, Ube4a, Zpr1, Rbm7, C8h11orf71, ENSRNOG00000061391, ENSRNOG00000035478, ENSRNOG00000035561, Ddx10,
Elmod1, Fbxo22, ENSRNOG00000017460, Commd4, ENSRNOG00000058712, Celf6, Senp8, Myo9a, Uaca, Coro2b, Tmem185a, Clpx, Rps27l, C2cd4a, Rnf111, Adam10, Zfp280d, Onecut1, Fbxo9, ENSRNOG00000052238, Htr1b, Tent5a, ENSRNOG00000061827, Rasgrf1, Dipk2a,
Armc8, Dbr1, Topbp1, Wdr82, Acy1, Pcbp4, Tex264, Dock3, ENSRNOG00000049556, Tusc2, Sema3f, Usp4, Dalrd3, Cdc25a, Smarcc1, Lrrfip2, Dclk3, ENSRNOG00000055688, Stt3b, ENSRNOG00000029910, Slc22a13, Acaa1a, Xylb, Rpsa, Myrip,
Entpd3, Higd1a, Ano10, Slc25a23, Khsrp, Clpp, ENSRNOG00000050646, Mydgf, Mpnd, Yju2, Oard1, LOC120094859, ENSRNOG00000022566, Mea1, Klhdc3, Cul7, Cyp39a1, Slc25a27, Rab23, Plekhb2, ENSRNOG00000018102, Unc50, Npas2, Slc9a2, Wdr75,
Mfsd6, Gls, Stk17b, Ccdc150, ENSRNOG00000051735, Tmem169, Pecr, Xrcc5, ENSRNOG00000058128, Slc11a1, Wnt10a, Tuba4a, Dnajb2, Wdfy1, ENSRNOG00000048054, Pid1, Nppc, Dgkd, ENSRNOG00000060225, Cops8, Ift54, Hdac4, Kif1a, Ing5, St8sia4,
ENSRNOG00000058168, Ppip5k2, Gin1, Man2a1, Ptprm, Tgif1, Slc9a7, Cxhxorf38, Xk, Rbm3, Wdr13, Usp27x, Gnl3l, Wnk3, Hsd17b10, Gpr173, Piga, Ap1s2, Pdha1, Prrg1, Pja1, ENSRNOG00000061946, Snx12, ENSRNOG00000051130, Nlgn3,
Phka1, Atp7a, Zfp711, Pabpc5, Pcdh19, Rpl36a, Armcx3, Armcx2, Arxes2, Bex2, Tsc22d3, Lrch2, Pgrmc1, Steep1, Septin6, Apln, Fmr1, Dkc1, Fam3a, Plxna3, LOC120099441, Rpl10, Pdzd4, Ints6l, Htatsf1
